# optic disc anomalies with retinal and/or macular dystrophy

Organism: Drosophila melanogaster
Source: Alliance of Genome Resources disease annotations
Evidence codes: IEA electronic annotation

A microphthalmia that has material basis in homozygous mutation in the SIX6 gene on chromosome 14q23.

Associated genes (1):
- Optix (optix): implicated via orthology, IEA based on SIX6 (Hsa)

Identifier: DOID:0080635
Synonyms: COLOBOMATOUS OPTIC DISC-MACULAR ATROPHY-CHORIORETINOPATHY SYNDROME; ODRMD; SIX6-RELATED CONDITION
Parent terms: is a autosomal recessive disease; is a microphthalmia
